microRNA set: DIP2A
Species: Homo sapiens
Database: miEAA, miRTarBase mature

microRNAs (86):
hsa-let-7a-3p hsa-let-7b-3p hsa-let-7f-1-3p hsa-let-7f-2-3p hsa-miR-1179 hsa-miR-1185-1-3p hsa-miR-1185-2-3p hsa-miR-1204 hsa-miR-125a-5p hsa-miR-125b-2-3p hsa-miR-1281 hsa-miR-1297 hsa-miR-1307-3p hsa-miR-132-5p hsa-miR-142-3p hsa-miR-1468-3p hsa-miR-19a-3p hsa-miR-19b-3p hsa-miR-2276-3p hsa-miR-26a-5p hsa-miR-26b-5p hsa-miR-3125 hsa-miR-3157-5p hsa-miR-3161 hsa-miR-3194-5p
hsa-miR-335-5p hsa-miR-3664-5p hsa-miR-3916 hsa-miR-3934-5p hsa-miR-423-5p hsa-miR-4287 hsa-miR-4292 hsa-miR-4308 hsa-miR-4435 hsa-miR-4457 hsa-miR-4465 hsa-miR-4469 hsa-miR-4485-5p hsa-miR-4496 hsa-miR-4638-5p hsa-miR-4659a-3p hsa-miR-4659b-3p hsa-miR-4685-3p hsa-miR-4691-3p hsa-miR-4695-3p hsa-miR-4714-5p hsa-miR-4768-5p hsa-miR-4789-5p hsa-miR-484 hsa-miR-513b-5p
hsa-miR-514a-5p hsa-miR-548aj-5p hsa-miR-548aw hsa-miR-548c-3p hsa-miR-548f-5p hsa-miR-548g-5p hsa-miR-548x-5p hsa-miR-550b-3p hsa-miR-551b-5p hsa-miR-552-3p hsa-miR-5697 hsa-miR-583 hsa-miR-593-3p hsa-miR-6124 hsa-miR-630 hsa-miR-6504-3p hsa-miR-6741-3p hsa-miR-676-5p hsa-miR-6778-3p hsa-miR-6791-5p hsa-miR-6817-3p hsa-miR-6818-3p hsa-miR-6833-3p hsa-miR-6845-3p hsa-miR-6858-3p
hsa-miR-6859-5p hsa-miR-6867-3p hsa-miR-6873-3p hsa-miR-6875-3p hsa-miR-6895-3p hsa-miR-7110-3p hsa-miR-7113-3p hsa-miR-7151-3p hsa-miR-8063 hsa-miR-891b hsa-miR-98-3p
